Gene set: Negative Regulation of DNA-templated Transcription (GO:0045892)
Species: Homo sapiens
Database: Enrichr library GO Biological Process 2026
Set type: genes annotated to a Gene Ontology biological process
Resource: http://www.geneontology.org/

Genes (1074):
AASS, ACE2, ACTR6, ACTRT1, ACVR2B, AEBP1, AEBP2, AHR, ALX1, AMOT, AMOTL2, ANKRD2, ANXA4, APBB1, APBB2, APP, AR, ARID4A, ARID4B, ARID5A, ARID5B, ARX, ASCL1, ASCL2, ATF2,
ATF3, ATF4, ATF5, ATF7, ATF7IP, ATN1, ATOH8, ATP8B1, ATXN1, ATXN1L, AURKB, BACH1, BACH2, BAHD1, BAP1, BASP1, BATF3, BCL11A, BCL3, BCL6, BCL6B, BCL7A, BCLAF1, BCOR, BCORL1,
BEND3, BEND5, BHLHE40, BHLHE41, BIN1, BIRC5, BMAL1, BMI1, BMP2, BMP4, BMP6, BMP7, BPTF, BRCA1, BRD7, BRMS1, BRMS1L, BTAF1, BTRC, C1QBP, CABIN1, CALCA, CALR, CAPN3, CAV1,
CBFA2T2, CBFA2T3, CBFB, CBX2, CBX3, CBX4, CBX5, CBX6, CBX7, CBX8, CBY1, CCAR2, CCDC85B, CCND1, CD38, CDC73, CDK5, CDK5R1, CDKN2A, CDX2, CEBPA, CEBPB, CENPF, CGGBP1, CHD3,
CHD4, CHD8, CIART, CIC, CIITA, CIPC, CIRSR, CITED1, CITED2, CLOCK, CNBP, CNOT1, CNOT2, CNOT7, COMMD1, COMMD6, COMMD7, COPS2, COQ7, CPEB3, CREB1, CREB3L1, CREBBP, CREBRF, CREBZF,
CREM, CRY1, CRY2, CRYAB, CRYM, CSF2, CTBP1, CTBP2, CTCF, CTNNB1, CTNNBIP1, CTNND1, CTR9, CUL2, CUX1, CUX2, CXXC5, DAB2, DAB2IP, DACH1, DACT1, DAXX, DCAF1, DDIT3, DDX20,
DDX21, DDX5, DEAF1, DEDD2, DEPDC1, DICER1, DKK1, DKK3, DLG1, DLL4, DLX1, DLX4, DMAP1, DMBX1, DMRT1, DNAJA3, DNAJB1, DNAJB4, DNMT1, DNMT3A, DNMT3B, DNMT3L, DPF2, DR1, DRAP1,
DUSP22, DUSP26, E2F1, E2F4, E2F5, E2F6, E2F7, E2F8, E4F1, EDN1, EDNRB, EED, EFNA1, EHMT1, EHMT2, EID1, EID2, EID2B, ELANE, ELF2, ELF3, ELK3, ELK4, ELOB, ELOC,
EN1, EN2, ENG, ENO1, EOMES, EP300, EPC1, EPO, EPOP, EREG, ERF, ERN2, ESR1, ESR2, ESX1, ETS2, ETV5, ETV6, ETV7, EZH1, EZH2, EZR, FASLG, FBP1, FERD3L,
FGFR2, FHL2, FLCN, FLNA, FLYWCH1, FNIP1, FNIP2, FOSB, FOXA2, FOXC1, FOXC2, FOXD1, FOXD3, FOXG1, FOXJ1, FOXK1, FOXK2, FOXL2, FOXM1, FOXN3, FOXO1, FOXO3, FOXP1, FOXP2, FOXP3,
FOXP4, FRK, FST, FZD6, GADD45A, GAS6, GATA1, GATA2, GATA3, GATA4, GATA5, GATA6, GATAD2A, GATAD2B, GCLC, GFI1, GFI1B, GLI2, GLI3, GLIS1, GLIS2, GLIS3, GMNN, GPS2, GSTP1,
GTF2IRD1, GZF1, H1-5, HAMP, HAND1, HCFC1, HCFC2, HDAC1, HDAC10, HDAC2, HDAC3, HDAC4, HDAC5, HDAC6, HDAC8, HDAC9, HDGF, HELT, HES1, HES2, HES3, HES4, HES5, HES6, HES7,
HESX1, HEXIM1, HEXIM2, HEY1, HEY2, HEYL, HHEX, HIC1, HIC2, HIF1A, HIF1AN, HINFP, HIVEP1, HJV, HMBOX1, HMGA1, HMGA2, HMGB1, HMGB2, HMX1, HNF4A, HNRNPK, HNRNPL, HNRNPU, HOXA7,
HOXB13, HOXD9, HSBP1, HSF1, HSF4, HSPA1A, HSPA8, ID1, ID2, ID3, ID4, IFI16, IFI27, IFNA2, IFNG, IFNL1, IGBP1, IGF2, IKZF1, IKZF4, IKZF5, IL33, IL4, ILF3, IMPACT,
ING1, ING2, ING4, INPP5K, INSM1, INSM2, IRF1, IRF2, IRF2BP1, IRF2BP2, IRF2BPL, IRF7, IRF8, IRX1, IRX2, IRX3, ISL1, JARID2, JAZF1, JDP2, JPH2, JUN, JUND, KANK2, KAT14,
KAT2A, KAT2B, KAT5, KAT6A, KAT6B, KAT8, KCNIP3, KCTD1, KCTD15, KDM1A, KDM2A, KDM2B, KDM4A, KDM5B, KDM5C, KDM8, KEAP1, KHDRBS1, KLF10, KLF11, KLF12, KLF2, KLF4, KLF7, KLF8,
KMT5A, KRABD1, KRABD4, KRABD5, L3MBTL1, L3MBTL2, L3MBTL3, L3MBTL4, LANCL2, LARP7, LBH, LCOR, LDB1, LDB2, LEF1, LEFTY1, LHX1, LHX9, LILRB4, LIMD1, LIMS1, LIN37, LIN52, LIN54, LIN9,
LOXL2, LOXL3, LRRFIP1, LYAR, MACROH2A1, MACROH2A2, MAD2L2, MAEL, MAF, MAF1, MAFB, MAFF, MAFG, MAFK, MAGEA1, MAGEA10, MAGEA11, MAGEA12, MAGEA2, MAGEA3, MAGEA4, MAGEA6, MAGEA8, MAGEA9, MAGEB1,
MAGEB10, MAGEB16, MAGEB17, MAGEB18, MAGEB2, MAGEB3, MAGEB4, MAGEB5, MAGEB6, MAGEB6B, MAGEC1, MAGEC2, MAGEC3, MAGED1, MAGED2, MAGED4, MAGEE1, MAGEE2, MAGEF1, MAGEH1, MAGEL2, MAP2K5, MAP3K10, MAX, MAZ,
MBD1, MBD2, MBD3, MBD3L1, MBD3L2, MBD3L2B, MBD3L3, MBD3L4, MBD3L5, MBIP, MBTD1, MCPH1, MDFI, MDFIC, MDFIC2, MDM2, MDM4, MECOM, MECP2, MED1, MED25, MEF2A, MEF2C, MEIS2, MEN1,
MESP1, MGA, MIDEAS, MIER1, MIER2, MIER3, MITF, MLIP, MLX, MLXIPL, MNT, MORC3, MOSPD1, MSX2, MTA1, MTA2, MTA3, MTDH, MTERF3, MTF2, MUC1, MXD1, MXD4, MXI1, MYB,
MYBBP1A, MYC, MYOZ1, MYOZ2, MYPOP, MYT1L, MZF1, N4BP2L2, NAB1, NAB2, NACA, NACC1, NACC2, NCK1, NCOA5, NCOR1, NCOR2, NDN, NDUFA13, NEDD4, NEUROG3, NFATC3, NFATC4, NFE2L1, NFIB,
NFIC, NFIL3, NFIX, NFKB1, NFKB2, NFKBIA, NFX1, NIBAN2, NIF3L1, NIPBL, NKAP, NKRF, NKX2-1, NKX2-5, NKX3-1, NKX6-1, NKX6-2, NKX6-3, NMNAT1, NOC2L, NOG, NONO, NOP53, NOTCH1, NOTCH4,
NPAS1, NR0B1, NR0B2, NR1D1, NR1D2, NR1H2, NR1H3, NR1H4, NR1I2, NR1I3, NR2C1, NR2C2, NR2E1, NR2F1, NR2F2, NR2F6, NR3C1, NR4A2, NR4A3, NR6A1, NRG1, NRIP1, NSD1, NSMCE3, NUPR2,
OGT, ORC2, OSR1, OSR2, OTP, OTUD7B, OVOL2, PA2G4, PAF1, PARP1, PARP15, PARP9, PASD1, PATZ1, PAWR, PAX2, PAX6, PAX9, PBXIP1, PCGF1, PCGF2, PCGF6, PDCD4, PDE2A, PDGFB,
PEG3, PER1, PER2, PER3, PEX14, PFDN5, PHB1, PHB2, PHC1, PHC2, PHC3, PHF1, PHF12, PHF14, PHF19, PHF21A, PHF6, PIAS1, PIAS3, PIAS4, PITX2, PLA2G10, PLAGL1, PLCB1, PLK1,
PLK3, PML, POLE3, POU2F1, POU3F3, POU4F1, POU4F2, POU5F1, POU6F1, PPARA, PPARD, PPARG, PPID, PPM1A, PPM1F, PRAME, PRDM1, PRDM11, PRDM12, PRDM16, PRDM2, PRDM5, PRDM6, PRDX5, PRICKLE1,
PRKN, PRMT6, PRNP, PROX1, PSMD10, PSPC1, PTCH1, PTPRC, PTPRK, PURA, PURB, QARS1, RALY, RANBP2, RARA, RARB, RARG, RB1, RBAK, RBBP4, RBBP7, RBFOX2, RBL1, RBL2, RBM15,
RBM15B, RBPJ, RBX1, RCOR1, RCOR2, RCOR3, RELA, REST, RFX3, RIF1, RING1, RIOX1, RIPPLY1, RIPPLY2, RIPPLY3, RITA1, RLIM, RNF2, RORB, RORC, RPL10, RPL23, RPS14, RPS6KA5, RREB1,
RRP8, RSF1, RTF1, RUNX1, RUNX1T1, RUNX2, RUNX3, RXRA, RYBP, SALL1, SAMD1, SAMD11, SAMD7, SAP130, SAP18, SAP30, SAP30L, SARS1, SATB1, SBNO2, SCMH1, SCML1, SCML2, SCML4, SCRT1,
SCRT2, SDCBP, SDR16C5, SEMA4D, SET, SETDB2, SFMBT1, SFMBT2, SFPQ, SFRP1, SFRP2, SFRP4, SGF29, SHC1, SHH, SHOX2, SIN3A, SIN3B, SINHCAF, SIRT1, SIRT2, SIRT6, SIRT7, SIX3, SIX4,
SKI, SKIL, SKOR1, SKOR2, SKP1, SLA2, SMAD2, SMAD3, SMAD4, SMAD7, SMARCA2, SMARCA4, SMARCC2, SMARCE1, SMURF2, SMYD1, SMYD2, SMYD3, SNAI1, SNAI2, SNCA, SNW1, SNX6, SOX1, SOX10,
SOX11, SOX12, SOX13, SOX14, SOX15, SOX18, SOX2, SOX21, SOX3, SOX30, SOX4, SOX7, SOX8, SOX9, SP100, SP2, SP3, SPDEF, SPEN, SPI1, SPINDOC, SRC, SREBF2, SRF, SSX1,
STAT1, STAT3, STRN3, SUDS3, SUFU, SUMO1, SUMO4, SUPT4H1, SUPT5H, SUV39H1, SUV39H2, SUZ12, TADA3, TAF1, TAF3, TAF7, TAF9B, TBL1X, TBL1XR1, TBR1, TBX18, TBX2, TBX20, TBX21, TBX22,
TBX3, TBX6, TBXT, TCEAL7, TCERG1, TCF21, TCF23, TCF3, TCF7L2, TCFL5, TCP10L, TENM2, TET1, TFAP2A, TFAP2B, TFAP4, TFDP1, TFDP2, TFEC, TGFB1, TGIF1, TGIF2, TGIF2LX, TGIF2LY, THAP1,
THAP11, THAP5, THAP7, THRA, THRB, TIMELESS, TLE1, TLE2, TLE4, TLE5, TLE6, TMPRSS6, TNF, TNFRSF4, TNFSF4, TNP1, TP53, TP63, TPR, TRAF6, TRERF1, TRIB1, TRIB3, TRIM27, TRIM28,
TRIM33, TRIM37, TRO, TRPS1, TSC22D4, TSHZ3, TWIST1, TWIST2, UBE2D1, UBE2D3, UBE2I, UHRF1, UIMC1, URI1, USP2, USP9X, UXT, VDR, VEGFA, VGLL4, VHL, VPS72, VSX2, WDR5, WDR82,
WFS1, WNT4, WNT5A, WT1, WWC1, WWC2, WWC3, WWP1, WWP2, XBP1, XCL1, XRCC5, XRCC6, YAF2, YAP1, YEATS2, YWHAQ, YWHAZ, YY1, ZBED2, ZBED6, ZBTB1, ZBTB10, ZBTB12, ZBTB14,
ZBTB16, ZBTB17, ZBTB18, ZBTB2, ZBTB20, ZBTB21, ZBTB25, ZBTB26, ZBTB32, ZBTB33, ZBTB34, ZBTB35, ZBTB37, ZBTB38, ZBTB39, ZBTB4, ZBTB45, ZBTB46, ZBTB49, ZBTB5, ZBTB6, ZBTB7A, ZBTB8A, ZC3H12A, ZC3H4,
ZC3H6, ZC3H8, ZEB1, ZEB2, ZFHX3, ZFP36, ZFP92, ZFPM1, ZFPM2, ZFTA, ZGLP1, ZGPAT, ZHX1, ZHX2, ZHX3, ZIC2, ZKSCAN3, ZMYM2, ZMYM5, ZMYND11, ZMYND15, ZMYND8, ZNF12, ZNF133, ZNF134,
ZNF136, ZNF140, ZNF141, ZNF148, ZNF174, ZNF175, ZNF177, ZNF202, ZNF205, ZNF217, ZNF219, ZNF224, ZNF239, ZNF24, ZNF253, ZNF254, ZNF256, ZNF263, ZNF267, ZNF268, ZNF274, ZNF281, ZNF282, ZNF304, ZNF318,
ZNF33A, ZNF33B, ZNF345, ZNF350, ZNF354B, ZNF366, ZNF396, ZNF397, ZNF423, ZNF425, ZNF431, ZNF438, ZNF469, ZNF473, ZNF503, ZNF512B, ZNF536, ZNF540, ZNF541, ZNF568, ZNF572, ZNF589, ZNF600, ZNF608, ZNF639,
ZNF652, ZNF653, ZNF658, ZNF675, ZNF683, ZNF688, ZNF692, ZNF703, ZNF706, ZNF717, ZNF746, ZNF747, ZNF750, ZNF76, ZNF777, ZNF782, ZNF808, ZNF814, ZNF827, ZNF836, ZNF841, ZNF845, ZP3, ZSCAN10
